Organism: Homo sapiens
Source: miEAA, miRPathDB GO Biological process mature

microRNAs (3):
- hsa-miR-31-3p
- hsa-miR-4782-3p
- hsa-miR-4781-3p

microRNA set: RNA 5'-end processing
